Organism: Homo sapiens
Source: miEAA, miRTarBase mature

microRNAs (31):
- hsa-miR-6509-3p
- hsa-miR-205-3p
- hsa-miR-5590-3p
- hsa-miR-539-3p
- hsa-miR-6511b-3p
- hsa-miR-5011-5p
- hsa-miR-548x-5p
- hsa-miR-1284
- hsa-miR-4436b-5p
- hsa-miR-138-2-3p
- hsa-miR-548at-5p
- hsa-miR-4666a-3p
- hsa-miR-6777-3p
- hsa-miR-5580-3p
- hsa-miR-548aj-5p
- hsa-miR-190a-3p
- hsa-miR-4482-3p
- hsa-miR-1277-5p
- hsa-miR-148a-5p
- hsa-miR-142-5p
- hsa-miR-513b-3p
- hsa-miR-485-3p
- hsa-miR-6511a-3p
- hsa-miR-548g-5p
- hsa-miR-548aw
- hsa-miR-338-5p
- hsa-miR-340-5p
- hsa-miR-561-3p
- hsa-miR-3168
- hsa-miR-548f-5p
- hsa-miR-1468-3p

microRNA set: RCAN2
